# mmu-miR-6344

Organism: Mus musculus
Source: DIANA-TarBase v9

Targets supported by HITS-CLIP (1):
Trp53inp1
